microRNA set: Carney Complex
Species: Homo sapiens
Database: miEAA, miRWalk Diseases mature

microRNAs (1):
hsa-miR-449a
